Gene list: parasubthalamic nucleus (migrated)
Species: Mus musculus (genes given as human orthologs)
Database: Harmonizome dataset Allen Brain Atlas Adult Mouse Brain Tissue Gene Expression Profiles
Set type: tissue
Association: gene-tissue associations by differential expression of gene across tissues
Measurement: gene expression by in situ hybridization

High expression (785):
CWC25, WASHC3, UGT1A4, CLCF1, SLC30A5, SP1, SHD, SLC25A38, KIF17, COPG1, DERA, KIF2C, CFDP1, ISL2, DCXR, SH3KBP1, HINT3, DNAJC16, DCLRE1B, SMAD2, RBPMS, FBLN1, CATSPERG, HOXB13, RNASE10,
HACL1, CPXM2, YDJC, ARFIP1, ALPI, RBM12, ALDH1L1, NBR1, BHLHA15, IL10, KCTD11, CLDN12, KIN, MICU2, ICAM2, SLC39A11, MSX2, ERCC4, ITM2A, SESN2, PAX9, G3BP2, P2RX3, EDN3, RBM4,
FCRL5, DDX20, P2RY10, IGF2, MUC13, SLC3A1, ZNF618, MEGF6, ADGRG6, ITGB6, EFCAB5, F13B, CFTR, CYP2E1, FOSL2, CDK18, FNDC3A, DOCK6, TNFSF14, CCDC93, LDOC1, GPR62, TTC23L, PCBD1, FNBP4,
DTNB, LOXL3, ZNF205, RNASE4, JARID2, LUC7L, SOFU1, PDCD11, C1QL4, ATG7, FBXL4, SYT17, IQCE, DUSP19, RPA3, FBXO43, TAS2R60, PI15, ITPRID1, TGFBR1, ING4, CTPS2, GFI1, NMUR1, C19orf53,
RCCD1, MEGF8, CRY1, HYCC1, PHF14, TRNT1, RPL17, GET3, TBXAS1, PIGY, WNT6, CEP41, SYTL1, HDC, PKP4, IDO2, MRGPRX3, CDKL4, MCCC2, B3GNT3, FPGS, SLC6A18, C1orf174, BSPRY, FAM114A2,
PAFAH2, KRCC1, TRIM39, CCDC51, PODNL1, IL2RA, RBM27, MGP, TRIM17, CDK20, NEK2, ART4, RAB8A, SEMA4A, ASB9, CWC15, PABPC4, HSD3B2, PPAN, LTB4R, SLC28A2, TNFRSF17, ENOX2, TMEM168, SURF2,
RBM44, PHOSPHO2, BCS1L, LAIR1, SH3YL1, TMEM253, IL17RD, DNAAF11, SH3TC2, EAF2, NTAN1, SMC2, ARID4A, ADCYAP1, TTC3, SETD1A, EMILIN1, ETFDH, DHX57, TICRR, ADRB2, NKG7, GCGR, BPIFB6, ARSK,
KRT34, BTF3L4, SORCS3, DCAF10, TNK1, REPS1, FGF20, CD247, LSM10, SPON2, TMC3, CHRNA10, LSM1, FRG1, SCG5, SLC61A1, NATD1, AAR2, SDHAF2, SHISA4, CD300E, SCP2, MACO1, RBMX2, PKP1,
TGM5, DHRS7C, NUSAP1, NR1H3, TIMP2, IGSF6, HR, NICN1, SLC23A1, SLC16A10, SPATA33, TMED10, ITPRIPL1, USP1, PRICKLE3, GGT1, TBX19, SPATA46, AKNAD1, OR5A1, DMBT1, RUBCNL, RANBP17, CD1D, NSUN5,
SLC1A4, SH2D3C, MACROD1, RBM17, CCL22, RFC4, CDX1, MAGED1, PLA2G15, GARRE1, PIK3IP1, SLC9A6, LOC81691, SYT15, RHEBL1, NUBPL, EBNA1BP2, WDR74, IL7R, PPARGC1A, GOLT1B, CMKLR2, TMEM38B, IL36B, HCK,
RHOD, MSRB2, SLC25A24, GFRA3, EMCN, AMHR2, AQP7, NUDT1, HOXB6, RFX6, CDKAL1, SNAPC5, BPIFA1, FKBP6, HGFAC, MYCBPAP, RAB2B, PHF12, HYCC2, ZC3H8, AAAS, EPCIP, NFIA, SPACA1, PABPC4L,
GABRP, PMS1, GBP6, ZSWIM5, PAH, ABCB7, TAOK3, NME3, RAB38, PRKAB1, NHLH2, DES, NFIL3, INSL5, RCBTB2, SAA2-SAA4, BLOC1S1, ACSS1, NT5DC1, ARL10, NMRK1, CCDC73, TATDN1, ANKRD49, YWHAB,
GATB, LETMD1, AVPR1A, PCDHB5, ADH5, U2SURP, CD209, BANF2, GPN3, TKT, ARMC3, ASPN, INO80, BPIFA2, PITX2, MAPKAPK3, AKR1B10, WEE2, GATC, THNSL2, MAPKAP1, RALB, C9orf40, TAC3, VSIG8,
MLANA, HOXA6, CXCL13, CD200, ATXN1, A1BG, USH1C, ZNF275, ANXA13, ARG1, MALT1, AEBP2, PHKA1, SERPINA1, CCS, ANKK1, MND1, C3AR1, PKD2, RRAGA, SIM2, BEND5, OR6S1, ZBTB24, CLDN6,
MYLK, ARL9, OLFML3, MAGEA10, ABCC12, C19orf47, PCDHB14, OBSCN, NR6A1, SLX4, RAX, PCDHGA6, SLC26A6, ECE1, ZNF106, TMEM266, FAM228B, ANGEL2, RPS23, HIRIP3, SNX20, FLT1, ARHGAP22, STARD6, FAM89B,
SLAMF9, MRPS23, UNC119, CLK3, BEX4, AFF4, MEPCE, MED9, VWA1, ZCCHC9, AXIN1, RBM28, LRRC66, SLC24A1, CD200R1, TAGLN3, GLO1, LOC100129520, SETD5, ANKS3, AGR2, RAB7B, HLCS, CCDC122, PLPP5,
CCDC85A, GAL3ST4, DENND10, NUCB2, KMT5C, PCDHGA2, L3MBTL1, SIRT3, LMBR1L, SSTR1, CDH3, DCPH1, MRGBP, APPBP2, P4HA2, BTNL9, P3H1, ADAMTS1, UGT2B28, ADAMTSL5, WIF1, CD5, RNASE2, IL6, TRAPPC12,
S100A8, COL16A1, GMPR2, NHERF4, ANO1, FNIP2, BTN1A1, CRYBA2, PKHD1, BTBD6, NUDT2, HLA-DQA1, MTTP, GSTA3, JADE1, CLDN10, NTNG2, MORN5, ZBTB48, TLR8, ATXN10, FAM161A, SDS, MACC1, LHFPL4,
TOE1, LEPR, SUSD1, COL9A1, LENG9, MYG1, CPN1, TINAGL1, SYS1, MIB2, FAM53A, NUP42, CMTR1, DMAC1, IL21, CNPY3, IL2RG, UNG, B2M, MRPS18C, CHD2, AREG, RAB5A, ADGRG2, RETSAT,
SPTLC1, OR10S1, CDT1, FYB2, CCL19, MCMDC2, RAPGEF1, TIMD4, PTPN23, ARL6, LTA4H, SYCN, HDAC2, POU3F2, BCKDK, AMBRA1, PCF11, MTHFD2, JPT1, CD8B, DUSP29, LSM2, PRR18, RGS3, EEA1,
SPEF1, ABHD4, RAB27B, NXNL1, MEIOC, MARVELD2, SLC11A2, PRND, MMP13, ARL6IP1, NPL, THOC2, TAL2, GPR107, TGS1, LAP3, SLC36A4, AP2S1, NDC1, FGF3, ZNF627, RNF170, RIPK3, HEATR6, FAM185A,
HP1BP3, SUN3, HCAR2, MYL6B, MYO1C, AK1, KCTD5, RERE, HMBS, CHRDL1, LGI4, TIMCC, TBX2, MPO, DNAJA3, TADA2A, ALDH1L2, HOXC8, MIEF2, ARHGAP17, MYBPC2, ZBTB11, ESPL1, SLC51A, HBS1L,
SPMIP5, NANP, DDX39B, RNF40, EVL, APOC4, HUS1B, EML6, ANKAR, DGKA, VANGL2, CYSRT1, XIAP, MTF1, ABT1, KREMEN1, MAGEA11, HERC2, GTF3C6, C1orf146, ITGA10, DOP1B, DNAJC13, GPC4, EYA4,
TAS2R42, UBD, FBXW8, DCDC2, NIT2, APOOL, TMEM41B, HRAS, BPIFB1, SLC6A3, CCN1, TMEM120A, NKAIN4, SFT2D2, ZFP36, HESX1, SCAPER, SNAPIN, MB, ITLN1, BRD3, SLC7A5, ICAM4, PELI2, DAPL1,
CTSC, SOX17, AUNIP, AAMP, COG2, POU2AF2, HDGFL3, PACRGL, ADCY6, SASS6, COMMD5, TMUB1, OCRL, USP50, MVP, FLT4, TWSG1, WBP4, BDNF, CHAF1A, CCNK, ALOX12B, DEPTOR, FZD5, FZD2,
IGF2BP3, GUF1, TSPAN12, USP34, CYP39A1, POLR2H, PHF1, CACNA1D, THAP12, TNRC6A, TRMT5, AIF1L, DNAJC24, MAEL, FSIP2, FRMD8, SNRPB2, PNPLA2, IL17RB, PTGES3, DET1, NAPRT, RNF133, GAN, SLC6A16,
DNAJB8, DDX52, MRPL1, VAT1L, DPAGT1, SLC35H1, PUF60, ME2, ACCS, FLII, CREBRF, ALDOB, BCAP29, CRIP1, HPRT1, ZC2HC1B, PSMD4, CYP3A5, CCDC181, PDIA5, DCN, CDCA3, HSPB8, LAMP3, NSG2,
LIN37, FGF9, PFDN5, ZNF446, ANO9, CORO1A, F8, ADAMTS2, LRIT1, DCBLD1, SFTPD, PTAFR, SLC18A2, PPCDC, SRSF11, MMP21, CFAP276, MARCKSL1, HMGXB3, OTOP3, LCMT2, ABCG2, SH3PXD2B, ZC3H12D, PYCR1,
SLC5A2, ADRA2A, CALML5, HLTF, DSN1, ZMYND19, CPLX4, TEX47, HCRT, PPIH, SLC6A6, MRPS18B, RESP18, SREK1, PAPSS1, FANK1, TENT5A, ALPG, FLOT2, ACP2, OR2T8, RAD51AP1, BTBD16, BSX, POLR3E,
LILRA5, STBD1, PYGL, ANKRD61, CILK1, IL10RA, SNU13, ANGPTL1, RPL5, ERI2, PIWIL4, PLA2G10, RCAN1, CAPN9, NPHP1, ADAM17, FAM107B, EHHADH, CYP4F22, COX7A2L, NARF, FOXM1, TM9SF1, QPCT, EPPIN-WFDC6,
FIBP, BAIAP2L1, KBTBD11, SMPD2, RBPMS2, SERP1, GABRB1, TRIM68, ADAM10, MARCHF1, PCCA, MMP1, NRSN1, INTS9, AP5Z1, RFX1, ALG8, TSLIG3C, APLF, LGALS3, STAB1, MED7, EFL1, EXOC6, LHX9,
DENND1B, SHQ1, ALOX15, COPZ1, AMY2B, C1orf159, PCGF1, PIGQ, REC114, CCDC106

Low expression (792):
SPACA9, CENPP, LRRIQ1, NOL10, MTRF1L, GTF2A1, EXOC5, MAFB, HOXA7, GSC, SERPINA7, NFAM1, MARCHF9, FAM91A1, LY6G5C, RWDD3, KRT82, TNNT1, SLCO6A1, SH3RF3, IFT54, ZNF608, KRT79, IZUMO1, TMED5,
ZNF697, PIGX, ZDHHC3, EEF1AKMT2, ADAMTS10, MICB, TNNT2, FBXO42, HOXC4, ZNF513, ZDHHC21, DNAH11, CEP20, RAB10, PTPN20, FAM227A, PLAC8L1, MTRFR, OR13J1, MCHR1, ZNF438, TADA1, EGLN1, PPIL1, ISG20L2,
LAYN, USP36, RNF7, TRIM8, SPOPL, MAP2K2, PIGK, GLCCI1, SMURF2, LYPD5, ZNF341, KLHL14, TNRC18, ZP3, CEP295, TNS4, GPR15, FARP1, KCTD17, EGR4, DOCK3, MMS22L, GFOD1, TEDC2, TBL1X,
FCAMR, MITF, LAPTM4B, FOXN2, ARL11, KRT35, MIDEAS, ZFC3H1, COL5A3, SPRED2, MOB4, DARS1, CDK6, SHOX2, FKTN, TARM1, RHBDL3, SIN3A, ISX, ASPH, DNMT3L, RNFT2, TWIST1, HOXC12, ZSWIM7,
FITM1, GCC1, CD72, EBF1, PLPBP, GPKOW, TICAM2, NLRP2, LRRC36, RDH11, MTPAP, CFLAR, FXYD3, L3MBTL3, SEMA3G, ZBTB16, ZNF367, DNAJA1, TM4SF20, WRAP53, EXOC4, LAMC3, KLHL3, HNRNPF, RHOT1,
CRACR2B, CRISP1, KATNA1, MARCHF3, TRAF1, C4orf36, SNRNP200, ABCC5, CXCL6, PEX11B, SMCO2, ATP9B, C12orf60, SNX31, ANKRD12, HIF3A, ADGRB1, BTNL2, DPP8, FIBCD1, CHCHD4, SCTR, RAB7A, RSPO3, PACSIN3,
HIF1AN, NT5M, ABRAXAS1, ZNF558, TMEM216, BCORL1, CDC16, DZIP3, PEX11A, EDN1, OGFOD2, OR8D4, H2AJ, TEX30, DNAH5, LMNB2, PSMD12, JMJD1C, ZNF146, MRPL41, TMEM82, TBC1D2B, B3GALT1, SLC9A4, CCT3,
BNIP5, TBC1D21, CXXC5, KLF12, UGGT2, MISP, KSR1, ZNF354C, MSH6, MYCBP, GPCPD1, TMCC2, HGS, CKLF, GAB3, ZC3HAV1L, SS18, SHCBP1, NAA30, HKDC1, NSMCE4A, COMMD7, RNF6, ZNF800, ACAP3,
DRC7, COL27A1, SCNN1A, ARAP2, CORO2B, CLTRN, ELAVL1, RNF217, PPIL6, CAMTA2, OR51F2, TOR2A, NTRK3, SHANK2, RTP1, GRIK4, LIF, GYG1, KIF9, PLBD2, SLC38A9, TBK1, GPHB5, BARX1, KCP,
KCNK9, NEB, TRIM36, CBX6, GRPEL2, CIT, GON4L, SLC4A5, RNF41, CNTRL, PYGO1, FNDC10, SPC24, INTS11, HPGD, AGR3, NT5C2, C16orf46, TRPV2, SPPL2C, BRDT, VRK1, IRF5, SLC5A1, RP2,
GMEB2, NUMB, NPVF, ELAC2, NUDT16L1, RILP, GOLPH3, KRT12, PDZRN3, MINPP1, TBX4, AGRP, DUS4L, CNEP1R1, HIGD1C, CCT5, P3H2, TLK2, PRRG2, NUP62, COPS3, PTPRR, METTL3, PNPLA5, STK35,
UBE2C, TKTL1, DYDC2, CTRB2, PYGM, ZBTB37, TMEM220, NDUFA1, GIPR, ANKRD17, NCBP2, TMEM260, EFHC1, GREB1L, CCDC27, E2F2, ZKSCAN1, MRGPRX4, RHOBTB2, DUSP4, PTPRS, CDKN2A, TUBGCP4, R3HDM4, HIVEP2,
E2F8, VPS36, CLPS, TTI2, PIK3C3, KBTBD2, IKBKG, LOC100652824, DSTYK, SKP2, DIO2, SUPV3L1, ZDHHC8, HPS1, REG1B, TUBD1, RBM7, EIF1B, CCL5, OPRD1, PRADC1, ZDHHC24, ANGPTL6, NUP210L, DPP3,
IFI44L, SMYD3, JADE3, PPARGC1B, ANKEF1, DECR2, HOMER2, UBXN1, SIPA1L1, INTU, HDX, KRT80, GGPS1, CTTN, RSF1, PCLAF, TCF12, OPCML, CR2, STARD3, PAN2, AP5S1, CACYBP, LSM14B, TRMT61A,
ADPRHL1, NET1, TEX44, KRTAP13-2, CSE1L, RBM3, KMT2C, ZNF280B, GSC2, ZC2HC1A, TAB1, SPEN, FAR2, MED10, STON2, CGGBP1, RBFOX2, WTAP, IFT46, IFNE, KATNB1, B3GNT7, TROAP, TBC1D9, HES2,
AFF1, KCTD14, KDM5C, ANKRD29, H1-2, PUDP, SMTNL2, KLB, DYNC2I1, MDC1, KIF21B, DKK1, GPATCH1, SLIT3, HPS4, RPS6KA3, ZNF473, PNLIPRP1, CKAP2, LCORL, MTHFS, NOCT, DDX49, PDE6C, ATG12,
ABCC4, PDCD10, CBX8, PTEN, BRMS1, MED21, MAPK1, SERPINA12, TRIM10, SNX9, FBXL15, CATSPER1, ZC3H7B, VPS4B, PCDHA6, UNC80, OR51E1, TESK1, PPP1CA, BRSK2, TRIM23, WDR59, PGS1, QTRT1, RRN3,
IL17RE, DENND4C, MRPL10, STYXL2, FAAH, LDLRAD4, WIZ, SUPT4H1, TCHHL1, PDCD2L, EIF1AD, MRPS24, ZFP62, CCDC126, LOC102288414, C3orf18, LIN54, IGF2R, ZFP90, SIRT4, GIGYF2, SSMEM1, VIPR2, PLEKHG6, TMEM74,
TMEM215, XKR8, LPAR3, PRKAA1, CAMK1D, MGAT5, TUBGCP6, IL5, ADCY8, MAPKAPK2, MTDH, GPATCH2L, BNIP1, DDIAS, TAF11, INTS4, CHMP2B, TMOD1, OGFRL1, LMNB1, ZBTB10, PCNX3, CDC26, WWP1, ZUP1,
GAS2L3, ZNF804A, UMODL1, SEPHS1, MSRB3, TAF3, CCNO, DSC3, BAP1, ARHGAP1, MYO5C, CDH12, SETDB1, LAG3, NTAQ1, MS4A13, CFP, TLCD3A, LRRIQ4, C2orf68, UBE4A, VIPAS39, RPA2, FEZF2, VPS26C,
SCYL2, ANKRD34A, TRIM33, PDCD6, PTRH1, PCGF3, EIF4EBP3, CRYBG3, ARL16, SPO11, MRPL34, ANKRD52, CBLB, SLC4A7, INPP4A, CNOT11, MCTP1, RFLNB, PDE8A, GPAM, CCNJ, DBX2, NKAP, NGF, ARMC10,
RANBP3, LMTK2, TLN2, IFT88, EPB42, ACAA2, TRIP11, ASAP1, NAPA, SACK1H, TBC1D5, MRPL37, JAGN1, SCGB3A1, DCPS, DPY19L3, ZNF667, COA4, SEPTIN10, DHX29, TSPYL5, OCEL1, PIGM, MSRB1, HNRNPR,
CEP126, THAP11, SLC71A2, RTF1, ING2, INTS15, STK10, LRRC59, LOC100129924, PCDHAC2, SYDE2, ZSWIM4, SLC6A2, CREB1, KLF9, MAP2K7, SMARCAD1, DHX32, WNT7A, PTPN9, PHF5A, GPN1, CTBP2, ING3, PCDHB11,
SLC15A5, KLHL41, C19orf18, CCDC121, ZNF652, KLF13, XAF1, STOML2, SRSF9, KLHL12, SIK2, NUP153, PATE2, S100A4, RNASEH1, DCAKD, BRD9, KNTC1, SNRPD3, FBXL9P, ROBO3, NUP107, SELE, NOXRED1, PPM1H,
TMEM98, ATP8B1, WSCD2, SNRNP48, TBX10, ATXN7L1, KRT75, NUP188, DPP9, FAM234A, KIF6, RO60, PDPN, SPHK2, CDS1, LIPT2, FBXO33, POLR2E, RASGEF1B, MUSK, CASKIN1, MIPOL1, RAD50, ING5, ADAM29,
RNF20, COL18A1, PCNX2, MPPED2, SHE, PASK, WFIKKN2, PDHA1, PLPP7, SNAP23, ANXA7, SLC2A6, PLAG1, SPRYD7, ZBTB45, GATAD1, PDSS1, MTMR3, TRMT44, TAFA2, ZNF597, CORIN, TBC1D22B, EVI5, SLC35D2,
YTHDC1, OR4D5, OSTN, RALGAPB, ULK1, TP53INP2, PCDHGB4, WDR82, TSPAN5, ZNF428, ABCG1, RAD52, JDP2, TAMM41, GEMIN7, SNPH, B3GAT3, MARVELD3, TERF2, ADRA1A, METTL1, IMP3, PPP1R3G, FOXK1, MPHOSPH8,
CRTAM, SERPINA9, LRRN2, CPXCR1, ATP13A3, TAPT1, NUDT7, DIXDC1, GTSF1L, ASXL2, SLITRK4, SKIC8, EIF1AY, CRADD, HAL, KCTD20, ARID5A, MOCOS, RUNDC1, PDS5A, GRB14, HAO2, PUM1, XDH, CLPP,
CPAP, TPCN1, RNF4, UNC50, CREBBP, PSME4, BSDC1, PSPH, IBSP, COX20, EMC2, UBE4B, VARS2, NDUFA8, HDHD3, TRIP6, CACTIN, CYB5R4, C17orf75, CACNG2, OTUD6A, MTMR1, CCNG2, ACADVL, TEX35,
FBXL17, ARHGEF5, PHF8, SPAG6, ATP5MG, SUCLA2, HELQ, GALC, RNASEH2C, CCDC146, KIAA0232, TMOD4, MTFR1L, ETFB, FCGR1A, CHERP, MAPK8, ZBTB39, GBA2, SMC3, SPRY2, VAMP7, PUS7L, SOX8, ZNF622,
ITGB1BP2, C4orf17, DHH, GOLGA1, GPR20, ZNF35, TXN, COG7, CSNK1G3, MRPS2, ZNF385B, NHLRC2, OTC, COL4A6, SLC7A7, PARP1, UBR1, STAC2, F2RL3, INSC, MVB12B, TRAPPC8, RSPH6A, TMEM44, AGXT2,
UFM1, COG3, PRPSAP1, POLRMT, SEMA6B, ACBD5, SZT2, SNX33, NAA20, ATL3, FBXO16, TMEM229A, CFAP65, DAGLA, RINT1, WDR7, TEX264
